GO term: Lewy body corona
Species: Canis lupus familiaris
Database: Gene Ontology annotations
Description: The periphery of a Lewy body. In Parkinson's disease, it contains spherical accumulations of filaments arranged in a loose, radiating array.
Identifier: GO:1990038
Parent terms: is a cellular anatomical structure; part of Lewy body
Aspect: cellular component
Evidence codes: IEA electronic annotation

Genes annotated directly (1):
- FBXO7 (F-box protein 7): located in, IEA
